Penaeus paulensis: curated Gene Ontology annotations
Source: UniProt-GOA
Evidence codes: IDA direct assay

hemolymph coagulation (biological process, GO:0042381)
- P84913 (Hemolymph clottable protein): involved in, IDA PMID:16153866

extracellular region (cellular component, GO:0005576)
- P84913: located in, IDA PMID:16153866
